Organism: Caenorhabditis elegans
Source: WormBase anatomy annotations

Genes expressed here (4):
- egl-17 (uncharacterized protein): WBPaper00005841
- lag-2 (Protein lag-2): WBPaper00038408
- nhr-57 (Nuclear hormone receptor family member nhr-57): WBPaper00056812
- zmp-1 (Matrix metalloproteinase-A): WBPaper00004481

Structure: vulval cell
Hermaphrodite vulva
Identifier: WBbt:0004456
Parent terms: is a vulval syncytia precursor
